# cellular pigmentation

Organism: Macaca mulatta
Source: Gene Ontology annotations
Aspect: biological process
Evidence codes: IBA biological aspect of ancestor

The deposition or aggregation of coloring matter in a cell.

Genes annotated directly (1):
- POMC (proopiomelanocortin): involved in, IBA

Further genes annotated to more specific terms (28):
- AP3B1 (adaptor related protein complex 3 subunit beta 1)
- BLOC1S6 (biogenesis of lysosomal organelles complex 1 subunit 6)
- GPR143 (G protein-coupled receptor 143)
- RAB32 (RAB32, member RAS oncogene family)
- RAB17 (RAB17, member RAS oncogene family)
- HPS1 (HPS1 biogenesis of lysosomal organelles complex 3 subunit 1)
- AP1G1 (adaptor related protein complex 1 subunit gamma 1)
- BACE2 (beta-secretase 2)
- HPS4 (HPS4 biogenesis of lysosomal organelles complex 3 subunit 2)
- MREG (melanoregulin)
- OCA2 (OCA2 melanosomal transmembrane protein)
- BLOC1S3 (biogenesis of lysosomal organelles complex 1 subunit 3)
- CD63 (CD63 molecule)
- APOE (apolipoprotein E)
- AP3D1 (adaptor related protein complex 3 subunit delta 1)
- RAB38 (RAB38, member RAS oncogene family)
- KIF13A (kinesin family member 13A)
- TYRP1 (tyrosinase related protein 1)
- BLOC1S4 (biogenesis of lysosomal organelles complex 1 subunit 4)
- VPS33A (VPS33A core subunit of CORVET and HOPS complexes)
- PIKFYVE (phosphoinositide kinase, FYVE-type zinc finger containing)
- PMEL (premelanosome protein)
- RAB11A (RAB11A, member RAS oncogene family)
- RAB1A (RAB1A, member RAS oncogene family)
- OPN3 (opsin 3)
- ANKRD27 (ankyrin repeat domain 27)
- AP1M1 (adaptor related protein complex 1 subunit mu 1)
- RAB11B (RAB11B, member RAS oncogene family)

Identifier: GO:0033059
Parent terms: is a cellular process; is a pigmentation
Child terms with annotated genes: cellular pigment accumulation (10); pigment granule organization (13); pigment granule localization (10)
